Disease: type 1 diabetes mellitus 2
Species: Mus musculus
Database: Rat Genome Database disease ontology annotations
Description: A type 1 diabetes mellitus that has material basis in autosomal dominant inheritance of mutation of the INS gene on chromosome 11p15.5.
Identifier: DOID:0110741
Synonyms: IDDM2; insulin-dependent diabetes mellitus 2; T1D2
Parent terms: is a autosomal dominant disease; is a inherited metabolic disorder; is a type 1 diabetes mellitus
Evidence codes: IAGP association of genotype and phenotype; ISO sequence orthology

Genes annotated directly (3):
- Igf2 (insulin-like growth factor 2): IAGP from MouseDO
- Ins2 (insulin II): IAGP PMID:17911348; ISO from CTD; ISO from OMIM; 1 more
- Lipc (lipase C, hepatic type): ISO from ClinVar PMID:12777476
